Gene list: HOXD1 human tf ARCHS4 coexpression
Species: Homo sapiens
Database: Enrichr library ARCHS4 TFs Coexp
Set type: genes whose expression correlates most with the named gene across public RNA-seq samples
Resource: http://amp.pharm.mssm.edu/archs4

Genes (299):
ABCB5, ABCC6P1, AC009336.19, ADAD1, ADAMTSL1, ADGRA3, AGTR1, ALG1L15P, ALG8, ALX4, ANKRD26P1, ANKRD34B, ANXA1, ANXA5, AP000349.1, AP000349.2, ARF6, ARGFX, ARHGAP8, ASXL1, AVPI1, BECN2, BIRC7, BMP6, BOK,
BRDT, C1DP2, CABLES1, CACNA1G, CBLB, CCDC73, CCM2L, CCN4, CCNE1, CCT3, CDC50B, CDK2, CDR2, CEP57, CES5AP1, CFAP58, CHCHD6, CITED1, CLDN14, CLNS1A, COL14A1, COL27A1, COL5A2, COL9A3, CPT1A,
CRABP2, CTAG2, CTB-25J19.1, CTSLP8, CUL7, CUX2, CYP51A1P3, DAB2, DDX4, DDX43, DKK2, DMRTB1, DMRTC2, DPPA3, DPPA3P2, DPRX, DPY19L2, DUSP9, DUXA, DUXB, EBF2, EDNRA, EIF4A3, EMILIN3, ENPP6,
EPHA5, ETV5, EVA1A, EXOC3, FAM151A, FAM167B, FIBCD1, FKBP10, FOXK2, FOXR1, FZD1, GALNTL6, GALR2, GAPDHS, GATA6, GLI1, GLT8D2, GNA11, GPAT2, GPR143, GPR161, GSTP1, HERC2P2, HLA-DPA3, HNRNPCL1,
HNRNPCL2, HNRNPCL3, HNRNPCL4, HOXB3, HOXC10, HOXC11, HOXC6, HOXD10, HOXD11, HOXD3, HOXD4, HOXD8, HOXD9, HSF2BP, HSPA12A, IL11RA, IL17RD, INCA1, KANK4, KAT2A, KDR, KHDC1P1, KHDC3L, KLF17, KRAS,
LAMB1, LAMB2, LEUTX, MAGEA4, MAGEA9, MAGEC1, MAJIN, MATR3, MBD3L2, MBD3L3, MEIKIN, MEOX1, MIMS1, MITF, MKRN4P, MLANA, MLIP, MROH8, MTMR2, MXD4, NARS2, NDUFC2, NEFL, NFATC4, NOTUM,
NQO1, NR2F1, NR2F2, NR5A1, NRP2, NT5DC3, OACYLP, OCA2, OLFML1, OLFML3, OOSP2, OSR1, OSTM1, P4HB, PAPSS1, PCDHGB1, PHACTR1, PIR, PKDCC, PLEKHG1, PMEL, PNMA5, POGLUT3, POU4F2, PPIC,
PPP1R3G, PPP4R4, PRAMEF11, PRAMEF12, PRAMEF14, PRAMEF15, PRAMEF17, PRAMEF18, PRAMEF19, PRAMEF20, PRAMEF22, PRAMEF25, PRAMEF26, PRAMEF27, PRAMEF4, PRAMEF5, PRAMEF6, PRAMEF8, PRAMEF9, PRICKLE1, PRKD3, PRR5-ARHGAP8, QPCT, RAD51AP2, RAP2B,
RARB, RARG, RFPL4A, RFPL4B, RNF144A, RP11-1217F2.22, RP11-241F15.1, RP11-257K9.8, RP11-340E6.1, RP11-341D18.2, RP11-35N6.6, RP11-382D8.3, RP11-3K24.2, RP11-402P6.15, RP11-432M8.17, RP11-554D14.4, RP11-565P22.6, RP11-613C6.4, RP11-697N18.3, RP11-707G14.8, RP11-807H22.6, RP11-88I21.1, RP6-24A23.6, RSU1, RTL9,
SACK1E, SCN4B, SELENON, SERPINA5, SERTAD3, SH3PXD2A, SHC1, SIX1, SIX4, SLC24A5, SLC25A31, SLC35F2, SLC41A3, SLC45A2, SLC6A5, SNAI1P1, SOHLH1, SOSTDC1, SOX15, SOX18, SP5, SPATA22, SPESP1, SPG7, SPMIP2,
SPMIP9, SPO11, SPRY2, SPRY4, SSX2B, SSX4, SSX4B, ST6GALNAC1, STAU1, SYCP1, TAS1R1, TBC1D7, TBX2, TDRD12, TFAP2A, TGFB2, TLE1, TMTC2, TNFRSF19, TOPAZ1, TPCN2, TPRX1, TPRX2, TRIM53AP, TRIM60,
TRIM75, TRIR, TRPM1, TSBP1, TSPAN9, TYR, TYRP1, USP32P3, VIM, VN2R19P, WIF1, WT1, WWC3, YAP1, ZFYVE1, ZIM3, ZNF280A, ZNF415P1, ZNF541, ZNF679, ZNF723, ZNF735, ZSCAN4, ZSCAN5B
